retinitis pigmentosa 98
Mus musculus, Alliance of Genome Resources disease annotations

A retinitis pigmentosa characterized by onset of night blindness in early childhood, with gradual loss of peripheral vision and later of central vision that has material basis in homozygous or compound heterozygous mutation in the TMEM216 gene on chromosome 11q12.

Identifier: DOID:0061109
Synonyms: RP98
Parent terms: is a autosomal recessive disease; is a retinitis pigmentosa
Evidence codes: IEA electronic annotation

Associated genes (1):
- Tmem216 (transmembrane protein 216): implicated via orthology, IEA based on TMEM216 (Hsa)
